TRC complex
Aspergillus nidulans FGSC A4, Gene Ontology annotations

A protein complex found in yeast that contains GET4, MDY2 (GET5), SGT2, and at least two heat shock proteins, HSP104 and YBR137W. The TRC complex transfers tail-anchored (TA) proteins to GET3 for targeting to the endoplasmic reticulum membrane.

Identifier: GO:0072380
Synonyms: TMD recognition complex
Parent terms: is a ER membrane insertion complex
Aspect: cellular component
Evidence codes: IBA biological aspect of ancestor; IEA electronic annotation

Genes annotated directly (3):
- ANIA_06515 (protein GET4): part of, IBA
- ANIA_01282 (putative Hsc70 cochaperone (SGT)): part of, IBA; IEA
- ANIA_02731 (type I HSP40 co-chaperone YDJ1): part of, IEA
